microRNA set: cellular response to epinephrine stimulus (GO:0071872)
Species: Mus musculus
Database: miEAA, GO Annotations indirect mature

microRNAs (13):
mmu-miR-17-5p, mmu-miR-185-5p, mmu-miR-1943-5p, mmu-miR-199a-5p, mmu-miR-301b-3p, mmu-miR-324-3p, mmu-miR-340-5p, mmu-miR-3473a, mmu-miR-34b-5p, mmu-miR-425-5p, mmu-miR-882, mmu-miR-883b-5p, mmu-miR-9-5p
